Compound: NITROFURANTOIN, MACROCRYSTALS
Species: Homo sapiens
Database: DGIdb

Targets (13):
- ABCG2 (ATP binding cassette subfamily G member 2 (JR blood group)): NCI
- CYP1A2 (cytochrome P450 family 1 subfamily A member 2): DTC
- CYP2C19 (cytochrome P450 family 2 subfamily C member 19): DTC
- CYP2C9 (cytochrome P450 family 2 subfamily C member 9): DTC
- CYP2D6 (cytochrome P450 family 2 subfamily D member 6 (gene/pseudogene)): DTC
- CYP3A4 (cytochrome P450 family 3 subfamily A member 4): DTC
- G6PD (glucose-6-phosphate dehydrogenase): FDA, PharmGKB
- MPC1L (mitochondrial pyruvate carrier 1 like): inhibitor; GuideToPharmacology
- MPC2 (mitochondrial pyruvate carrier 2): inhibitor; GuideToPharmacology
- NFE2L2 (NFE2 like bZIP transcription factor 2): DTC
- RORC (RAR related orphan receptor C): DTC
- USP1 (ubiquitin specific peptidase 1): DTC
- XDH (xanthine dehydrogenase): NCI
